# Epilepsy, Cingulate

Organism: Homo sapiens
Source: DisGeNET, curated associations
Class: Disease or Syndrome

Associated genes (4):
- CHRNA4 (cholinergic receptor nicotinic alpha 4 subunit): score 0.30; CTD; 3 papers
- CHRNB2 (cholinergic receptor nicotinic beta 2 subunit): score 0.30; CTD; 1 papers
- SLC4A10 (solute carrier family 4 member 10): score 0.30; CTD; 1 papers
- KCNT1 (potassium sodium-activated channel subfamily T member 1): score 0.30; CTD; 1 papers

UMLS: C0393684
